Organism: Homo sapiens
Source: miEAA, miRTarBase mature

microRNAs (14):
- hsa-let-7c-3p
- hsa-miR-1262
- hsa-miR-27a-5p
- hsa-miR-3529-3p
- hsa-miR-374c-5p
- hsa-miR-378g
- hsa-miR-4701-3p
- hsa-miR-5692a
- hsa-miR-619-3p
- hsa-miR-655-3p
- hsa-miR-6736-5p
- hsa-miR-6742-3p
- hsa-miR-6776-5p
- hsa-miR-7851-3p

microRNA set: CLEC4E
